# hydro-lyase activity

Organism: Dictyostelium discoideum
Source: Gene Ontology annotations
Aspect: molecular function
Evidence codes: IEA electronic annotation

Catalysis of the cleavage of a carbon-oxygen bond by elimination of water.

Genes annotated directly: enables, IEA (6):
- echs1 (enoyl Coenzyme A hydratase, mitochondrial)
- DDB_G0293354 (enoyl Coenzyme A hydratase, cytosolic)
- auh (enoyl-CoA hydratase/isomerase domain-containing protein)
- DDB_G0281965 (hypothetical protein)
- DDB_G0290799 (uncharacterized protein family, carbohydrate kinase-related)
- hemB (delta-aminolevulinate dehydratase)

Further genes annotated to more specific terms (29):
- aco1 (aconitate hydratase)
- aco2 (aconitase, mitochondrial)
- cahA (carbonic anhydrase)
- cysB (cystathionine beta-synthase)
- DDB_G0268118 (hypothetical protein)
- DDB_G0268496 (hypothetical protein)
- DDB_G0274643 (hypothetical protein)
- DDB_G0278113 (hypothetical protein)
- DDB_G0278683 (hypothetical protein)
- DDB_G0278993 (hypothetical protein)
- DDB_G0280019 (hypothetical protein)
- DDB_G0284915 (class II aldolase/adducin, N-terminal domain-containing protein)
- DDB_G0285969 (DJ-1/ThiJ/PfpI family protein)
- DDB_G0286443 (hypothetical protein)
- DDB_G0286833 (hypothetical protein)
- DDB_G0294627 (MaoC-like dehydratase domain-containing protein)
- enoA (2-phospho-D-glycerate hydrolase)
- enoB (2-phospho-D-glycerate hydrolase)
- fumH (fumarate hydratase)
- gmd (GDP-mannose 4,6-dehydratase)
- hemD (hypothetical protein)
- mfeA (hypothetical protein)
- mfeB (hypothetical protein)
- pah (phenylalanine 4-monooxygenase)
- pcbd (pterin-4-alpha-carbinolamine dehydratase)
- PFP1 (DJ-1/ThiJ/PfpI family protein)
- prpD (hypothetical protein)
- tgds (hypothetical protein)
- uroc1 (urocanate hydratase)

Identifier: GO:0016836
Parent terms: is a carbon-oxygen lyase activity
Child terms with annotated genes: aconitate hydratase activity (2); carbonate dehydratase activity (2); cystathionine beta-synthase activity (1); enoyl-CoA hydratase activity (8); fumarate hydratase activity (1); methylglutaconyl-CoA hydratase activity (1); phosphopyruvate hydratase activity (2); porphobilinogen synthase activity (1); prephenate dehydratase activity (1); pseudouridylate synthase activity (1); uroporphyrinogen-III synthase activity (1); 4-alpha-hydroxytetrahydrobiopterin dehydratase activity (2); GDP-mannose 4,6-dehydratase activity (1); dTDP-glucose 4,6-dehydratase activity (2); urocanate hydratase activity (1); (3R)-hydroxyacyl-[acyl-carrier-protein] dehydratase activity (1); glyoxalase III activity (4); methylthioribulose 1-phosphate dehydratase activity (1); ATP-dependent NAD(P)H-hydrate dehydratase activity (1); 2-methylcitrate dehydratase activity (1); UDP-glucose 4,6-dehydratase activity (1); tRNA threonylcarbamoyladenosine dehydratase activity (1)
